# GO0045892 negative regulation of transcription dna dependent

Organism: Rattus norvegicus
Source: miEAA, miRWalk GO mature

microRNAs (20):
rno-miR-29a-3p, rno-miR-127-3p, rno-miR-30e-5p, rno-miR-21-5p, rno-miR-221-3p, rno-miR-200b-3p, rno-miR-27a-3p, rno-miR-30c-5p, rno-miR-30d-5p, rno-miR-200c-3p, rno-miR-34a-5p, rno-miR-132-3p, rno-miR-146a-5p, rno-miR-200a-3p, rno-miR-429, rno-miR-199a-5p, rno-miR-30a-5p, rno-miR-30b-5p, rno-miR-222-3p, rno-miR-499-5p
